Organism: Homo sapiens
Source: MSigDB 2026.2.Hs, BioCarta pathways

Members (26):
CCL3, CCL4, CCR1, CCR3, CCR4, CCR5, CCR7, CD28, CD4, CD40LG, CSF2, CXCR3, CXCR4, IFNG, IFNGR1, IFNGR2, IL12RB1, IL12RB2, IL18R1, IL2, IL4, IL4R, IL5, TGFB1, TGFB2,
TGFB3

Set: BIOCARTA_NKT_PATHWAY
Selective expression of chemokine receptors during T-cell polarization. Chemokine receptors expressed by T helper cells help recruit cells to specific locations based on their chemoattractant ligands. The polarization of T cells into Th1 and Th2 cells is associated with their expression of different subsets of chemokine receptors. Naive CD4 positive cells that have not been exposed to antigen express CXCR4 and CCR7. The most abundant chemokine receptors on Th1 cells involved in the cellular immune response to microbial agents include CXCR3, CCR1, CCR2 and CCR5, while Th2 cells express CCR2, CCR3 and CCR5. An additional class of T cells termed semi-nave cells may be induced by TGF-beta to express yet another class of chemokine receptors, CCR4 and CCR7. Although the expression of chemokine receptors in different cells is preferred in these cases, it is not absolute or exclusive, and there is overlap in expression between Th1 and Th2 cells. Although CCR7 positive cells have been reported to lack effector action, not be polarized, and to home only to lymphoid tissues, other studies have found CCR7 positive Th1 and Th2 cells and have identified CCR7 positive cells in non-lymphoid tissues. CCR4 appears associated with homing of lymphocytes to the skin, and CCR9 is associated with homing to the small intestine, while other chemokines like CXCR3 and CCR5 are associated with homing toward inflamed tissues more broadly. The expression of different chemokine receptors by subsets of T helper cells plays an important role in the migration and homing of these cells in tissues, and targeting of the immune response to specific cells.
